peptidyl-methionine modification
Homo sapiens, Gene Ontology annotations

The modification of peptidyl-methionine.

Identifier: GO:0018206
Parent terms: is a protein modification process
Child terms with annotated genes: N-terminal peptidyl-methionine acetylation (1)
Aspect: biological process
Evidence codes: IDA direct assay

Genes annotated directly (3):
- APOA1 (apolipoprotein A1): involved in, IDA PMID:12576517
- APOA2 (apolipoprotein A2): involved in, IDA PMID:12576517
- PDF (peptide deformylase, mitochondrial): involved in, IDA PMID:19236878

Further genes annotated to more specific terms (1):
- NAA60 (N-alpha-acetyltransferase 60, NatF catalytic subunit)
